Organism: Caenorhabditis elegans
Source: Gene Ontology annotations
Aspect: biological process
Evidence codes: IBA biological aspect of ancestor; IEA electronic annotation

Genes annotated directly (1):
- qars-1 (glutamine--tRNA ligase;putative glutamine--tRNA ligase): involved in, IEA; IBA

GO term: glutaminyl-tRNA aminoacylation
The process of coupling glutamine to glutaminyl-tRNA, catalyzed by glutaminyl-tRNA synthetase. The glutaminyl-tRNA synthetase is a class-I synthetase. The activated amino acid is transferred to the 2'-OH group of a glutamine-accetping tRNA. The 2'-O-aminoacyl-tRNA will ultimately migrate to the 3' position via transesterification.
Identifier: GO:0006425
Parent terms: is a tRNA aminoacylation for protein translation
